Organism: Caenorhabditis elegans
Source: Gene Ontology annotations
Aspect: biological process
Evidence codes: IBA biological aspect of ancestor

Genes annotated directly: involved in, IBA (8):
- crn-5 (Exosome complex component RRP46 homolog)
- dis-3 (putative exosome complex exonuclease RRP44)
- exos-4.1 (Putative exosome complex component RRP41)
- exos-4.2 (Exoribonuclease phosphorolytic domain-containing protein)
- exos-7 (Ribosomal RNA-processing protein 42)
- exos-8 (Ribosomal RNA-processing protein 43)
- exos-9 (Exosome complex component RRP45)
- xrn-1 (5'-3' exoribonuclease 1)

GO term: rRNA catabolic process
The chemical reactions and pathways resulting in the breakdown of rRNA, ribosomal RNA, a structural constituent of ribosomes.
Identifier: GO:0016075
Synonyms: rRNA breakdown; rRNA catabolism; rRNA degradation
Parent terms: is a RNA catabolic process; is a rRNA metabolic process
